Focal Infection
Homo sapiens, Harmonizome dataset DisGeNET Gene-Disease Associations

Link: https://www.disgenet.org/browser/0/1/0/C0016397
Set type: disease
Association: gene-disease associations curated from genetic association studies
Measurement: genetic association by data aggregation from genome-wide association and other genetic association studies

Genes (8):
CSF3, GALNS, PLG, MBL2, GAST, GCLC, PAGR1, UGCG
